Gene set: RD
Species: Homo sapiens
Database: Enrichr library DepMap WG CRISPR Screens Broad CellLines 2019
Set type: genes whose CRISPR knockout reduces the fitness of a cancer cell line
Resource: https://depmap.org/

Genes (339):
INO80B, SYT15, TSC22D2, TAF12, RAF1, FASN, RPUSD3, IRS1, SHOC2, MED25, PIK3CA, GTPBP2, ZEB2, DERL2, GPI, KMT2D, MRPL51, TRNP1, DNAJC13, TMEM240, SLC25A1, TUSC2, RB1CC1, CHLSN, CYB5R4,
YTHDF2, SRD5A3, CTDNEP1, MED31, HCRTR1, TCFL5, ATP5PB, ENSA, VPS16, NBPF15, SELENOI, PPME1, H2BC15, CRAMP1, DMAC1, C19orf25, SMARCA4, ACACA, PRP4K, EEF1AKMT2, GET4, MIX23, TAF6L, CBLN1, KCTD10,
CTBP2, ATP2B1, LCN10, SH3PXD2A, ACLY, CERCAM, TMEM242, PSME2, DIAPH3, EGLN2, AKIRIN1, PAX7, HSP90AB1, FTH1, ACOT12, SLC9D1, NEUROG3, ARMC5, CDS2, PALB2, NDUFS3, SUPT20H, DNAJA1, CDK4, TBP,
H3C11, ZMIZ1, PITX3, NPIPA5, SYT5, CPAP, C6orf15, NRDC, MZF1, DDX39B, VPS37C, SLC25A18, TMEM127, H2BC21, MRPL24, LIN52, RFC1, MSL1, NUFIP1, ACD, CAMLG, NUP58, ARHGAP1, LCE1E, IGF1R,
TTC14, SOCS3, LAMTOR1, BRD8, PTDSS1, H2AC14, POLR1G, ATG9A, CYB5B, CHTF18, ATP5MC1, LDB1, RPL13A, NDUFS8, LAP3, BHLHA15, DMRTA2, IRS2, NDUFS1, SREBF2, CYP4F11, CCSAP, PNISR, USP17L5, ASF1B,
ZNF367, ATG3, RNF216, DPH2, SREK1, UTP6, H1-4, COG7, RBX1, KRTAP5-9, ZNF506, PLEKHM1, DEPDC1, TEAD3, VPS39, SFR1, NDUFA10, RFFL, USE1, EMC2, UBE2S, CEP152, OPA1, SIX1, SP2,
CLK2, PSMD9, NUBPL, TRMT6, BBLN, MT2A, RPUSD4, MCRS1, H2BC3, PLEKHN1, ABT1, EP300, SNAP29, FLII, COQ5, OXA1L, OR6C6, MRPL23, ATP5MG, PCYT2, SLC39A10, LCMT1, TBL1XR1, NDUFC2, CARS2,
RRAGA, CEACAM6, TRIM28, NAGLU, OST4, LINC02875, SCAF4, HEXIM1, HNRNPA0, SPICE1, XYLT2, ACSL3, POC1B, GTPBP1, KXD1, KMT5A, MDP1, POLG, ANKRD11, TOMM70, POMP, MYOD1, PGPEP1, KPNA6, PTCD1,
TRMT61A, MRPL46, H2BC10, GTF2I, ZC3H13, DCPS, RPP25L, DDN, GOLGA6L6, MIMS1, ATP5F1A, HSPA8, NRAS, CASC3, USP14, BCL2L2, CEP55, TWF1, EMC6, VPS54, MTCH2, GSTM4, GABPB1, GTSE1, PSAT1,
ASF1A, TRIT1, CEP68, NPM3, KIF20B, DOLPP1, MED27, TMA7, POC1A, DIDO1, PRODH, TRIM25, EPG5, TEFM, ATPAF2, SNAI2, CSDE1, EPC2, JOSD1, CEP97, SYNPO2L, VPS52, NIPBL, ATXN7L3, ATP5PO,
ELP4, UBE2C, PUM1, BRAT1, ZZZ3, MRPL22, ATG10, MRM2, TRIM49C, NDUFB7, OVOL2, PDS5A, DPF2, EIPR1, DNAJC19, TUBD1, MYCBP, BRPF1, DFFB, ABCB10, H2BC18, COG6, TEPSIN, DHX38, NDUFB9,
LUC7L2, ZNF335, FSAF1, CCDC78, SCNM1, MRPS28, MRPL47, ATP6V0D1, MIDN, RAC3, SPTSSA, MCM10, ASS1, STT3A, PFDN4, NSUN4, NDUFAF1, COA5, ATP5PF, SETD5, TADA1, TRMT10C, CCND3, OGA, EED,
MED15, LTBP3, SLIRP, DNM1, EBF3, ST13, CYP2W1, DDX19B, CCDC137, VPS36, MAP1LC3B, SPAG5, WSB2, H2AC18, YPEL1, GAB4, CD2BP2, ARL8B, STAMBP, NXT1, TLCD1, MAST3, LURAP1, OGFOD1, SIRPA,
TAF3, AP3B1, ZNF174, PEF1, GLRX3, NME6, SETX, PRAMEF5, RIF1, OSBP, WBP1L, TADA2B, H3-5, ADAT3
